Organism: Nakaseomyces glabratus CBS 138
Source: Gene Ontology annotations
Aspect: biological process
Evidence codes: IEA electronic annotation

Genes annotated directly: acts upstream of or within, IEA (5):
CAGL0G06270g, CAGL0G08085g, CAGL0H04477g, CAGL0L00715g, CAGL0L11814g

Further genes annotated to more specific terms (1):
CAGL0C04631g

GO term: phospholipid transport
The directed movement of phospholipids into, out of or within a cell, or between cells, by means of some agent such as a transporter or pore. Phospholipids are any lipids containing phosphoric acid as a mono- or diester.
Identifier: GO:0015914
Parent terms: is a lipid transport; is a organophosphate ester transport
Child terms with annotated genes: phospholipid translocation (1)
